NU6027
Homo sapiens, DSigDB

Evidence: ChEMBL activity

Targets (2):
- ATAD5 (ATPase family AAA domain containing 5): Potency 18348.9 nM
- MTOR (mechanistic target of rapamycin kinase): Potency 14689.2 nM
